GO term: hermaphrodite germ-line sex determination
Species: Caenorhabditis elegans
Database: Gene Ontology annotations
Description: The determination of sex and sexual phenotype in the germ line of a hermaphrodite.
Identifier: GO:0040021
Parent terms: is a germ-line sex determination
Child terms with annotated genes: feminization of hermaphroditic germ-line (8); masculinization of hermaphroditic germ-line (10)
Aspect: biological process
Evidence codes: IEA electronic annotation; IMP mutant phenotype

Genes annotated directly (5):
- ddx-23 (putative ATP-dependent RNA helicase DDX23): involved in, IMP PMID:18729217
- xtr-1 (MX region of TRA-2 Related): involved in, IEA
- fog-2 (F-box domain-containing protein): involved in, IMP PMID:11076749
- tra-2 (Sex-determining transformer protein 2): involved in, IMP PMID:560330; IEA
- xtr-2 (MX region of TRA-2 Related): involved in, IEA

Further genes annotated to more specific terms (18):
- fem-2 (Protein phosphatase fem-2)
- mag-1 (Protein mago nashi homolog)
- fem-1 (Sex-determining protein fem-1)
- mog-3 (Pre-mRNA-splicing factor CWC25 homolog)
- laf-1 (ATP-dependent RNA helicase laf-1)
- fog-3 (Anti-proliferative protein domain-containing protein)
- cyn-4 (Peptidyl-prolyl cis-trans isomerase 4)
- gld-3 (Defective in germ line development protein 3)
- fem-3 (Sex-determination protein fem-3)
- ubxn-1 (UBX domain-containing protein 1)
- mog-2 (putative U2 small nuclear ribonucleoprotein A')
- mog-1 (putative pre-mRNA-splicing factor ATP-dependent RNA helicase mog-1)
- mog-4 (putative pre-mRNA-splicing factor ATP-dependent RNA helicase mog-4)
- ubxn-3 (UBX domain-containing protein 3)
- vbh-1 (RNA helicase)
- mog-5 (putative pre-mRNA-splicing factor ATP-dependent RNA helicase mog-5)
- rnp-4 (RNA-binding protein rnp-4)
- ubxn-2 (SEP domain-containing protein;UBX domain-containing protein;UBX domain-containing protein 2)
